failure of primitive streak formation
Mus musculus, Mouse Genome Informatics, Mammalian Phenotype annotations of single-gene genotypes

inability to form the epiblast ridge from which arises the germ layers of the embryo

Identifier: MP:0001693
Parent terms: is a abnormal primitive streak formation

Genes whose perturbation gives this phenotype (91):
- 2310011J03Rik (RIKEN cDNA 2310011J03 gene): 2310011J03Rik<em1(IMPC)Mbp>/2310011J03Rik<em1(IMPC)Mbp>
- Actr8 (ARP8 actin-related protein 8): Actr8<tm1.1(KOMP)Vlcg>/Actr8<tm1.1(KOMP)Vlcg>
- Acvr1b (activin A receptor, type 1B): Acvr1b<tm1Enl>/Acvr1b<tm1Enl> PMID:9512518
- Ap2s1 (adaptor-related protein complex 2, sigma 1 subunit): Ap2s1<em1(IMPC)Tcp>/Ap2s1<em1(IMPC)Tcp>
- B4gat1 (beta-1,4-glucuronyltransferase 1): B4gat1<tm1.1(KOMP)Vlcg>/B4gat1<tm1.1(KOMP)Vlcg>
- Bcs1l (BCS1 homolog, ubiquinol-cytochrome c reductase complex chaperone): Bcs1l<tm1.1(KOMP)Vlcg>/Bcs1l<tm1.1(KOMP)Vlcg>
- Bmp4 (bone morphogenetic protein 4): Bmp4<tm1Blh>/Bmp4<tm1Blh> PMID:7657163
- Bmpr1a (bone morphogenetic protein receptor, type 1A): Bmpr1a<tm1Bhr>/Bmpr1a<tm1Bhr> PMID:8543149
- Bmpr2 (bone morphogenetic protein receptor type 2): Bmpr2<tm1Kmi>/Bmpr2<tm1Kmi> PMID:10772805
- Borcs6 (BLOC-1 related complex subunit 6): Borcs6<tm1.1(KOMP)Vlcg>/Borcs6<tm1.1(KOMP)Vlcg>
- Bptf (bromodomain PHD finger transcription factor): Bptf<Gt(XG023)Byg>/Bptf<Gt(XG023)Byg> PMID:18974875
- Brca1 (breast cancer 1, early onset): Brca1<tm1Mak>/Brca1<tm1Mak> PMID:8674108
- Ccdc59 (coiled-coil domain containing 59): Ccdc59<em1(IMPC)J>/Ccdc59<em1(IMPC)J>
- Ccdc93 (coiled-coil domain containing 93): Ccdc93<em1(IMPC)J>/Ccdc93<em1(IMPC)J>
- Cenpo (centromere protein O): Cenpo<tm1b(KOMP)Mbp>/Cenpo<tm1b(KOMP)Mbp>
- Chd8 (chromodomain helicase DNA binding protein 8): Chd8<tm1Kei>/Chd8<tm1Kei> PMID:15367660
- Clpx (caseinolytic mitochondrial matrix peptidase chaperone subunit): Clpx<tm1.1(KOMP)Vlcg>/Clpx<tm1.1(KOMP)Vlcg>
- Cripto (cripto, EGF-CFC family member): Cripto<tm1Mms>/Cripto<tm1Mms> PMID:9790191
- Ddx59 (DEAD box helicase 59): Ddx59<em1(IMPC)J>/Ddx59<em1(IMPC)J>
- Dolk (dolichol kinase): Dolk<em1(IMPC)J>/Dolk<em1(IMPC)J>
- Dpy30 (dpy-30, histone methyltransferase complex regulatory subunit): Dpy30<tm1a(KOMP)Wtsi>/Dpy30<tm1a(KOMP)Wtsi> PMID:25805847
- Efl1 (elongation factor like GTPase 1): Efl1<em1(IMPC)Bay>/Efl1<em1(IMPC)Bay>
- Eipr1 (EARP complex and GARP complex interacting protein 1): Eipr1<em1(IMPC)J>/Eipr1<em1(IMPC)J>
- Elof1 (ELF1 homolog, elongation factor 1): Elof1<tm1.1(KOMP)Vlcg>/Elof1<tm1.1(KOMP)Vlcg> PMID:31276560
- Exosc1 (exosome component 1): Exosc1<em1(IMPC)J>/Exosc1<em1(IMPC)J> PMID:37940010
- Ext1 (exostosin glycosyltransferase 1): Ext1<tm1Dews>/Ext1<tm1Dews> PMID:10926768
- Ext2 (exostosin glycosyltransferase 2): Ext2<tm1Werb>/Ext2<tm1Werb> PMID:16236767
- Fastkd5 (FAST kinase domains 5): Fastkd5<tm1.1(KOMP)Vlcg>/Fastkd5<tm1.1(KOMP)Vlcg>
- Fgfr1 (fibroblast growth factor receptor 1): Fgfr1<tm1Jrt>/Fgfr1<tm1Jrt> PMID:8001822
- Foxd3 (forkhead box D3): Foxd3<tm1Lby>/Foxd3<tm1Lby> PMID:12381664; Foxd3<tm1.1Lby>/Foxd3<tm1.1Lby> PMID:12381664; Foxd3<tm2Lby>/Foxd3<tm2Lby> PMID:12381664
- Glrx3 (glutaredoxin 3): Glrx3<tm1.1(KOMP)Vlcg>/Glrx3<tm1.1(KOMP)Vlcg>
- Hars2 (histidyl-tRNA synthetase 2): Hars2<em1(IMPC)J>/Hars2<em1(IMPC)J>
- Hemk2 (HemK methyltransferase 2, ETF1 glutamine and histone H4 lysine): N6amt1<tm1Gxu>/N6amt1<tm1Gxu> PMID:20606008
- Hlcs (holocarboxylase synthetase (biotin- [propriony-Coenzyme A-carboxylase (ATP-hydrolysing)] ligase)): Hlcs<em1(IMPC)J>/Hlcs<em1(IMPC)J>
- Hsp90b1 (heat shock protein 90, beta (Grp94), member 1): Hsp90b1<tm1Yarg>/Hsp90b1<tm1Yarg> PMID:17634284
- Ipo11 (importin 11): Ipo11<tm1.1(KOMP)Vlcg>/Ipo11<tm1.1(KOMP)Vlcg>
- Isca1 (iron-sulfur cluster assembly 1): Isca1<tm1b(KOMP)Wtsi>/Isca1<tm1b(KOMP)Wtsi>
- Macf1 (microtubule-actin crosslinking factor 1): Macf1<tm1Liem>/Macf1<tm1Liem> PMID:16815997
- Mars2 (methionine-tRNA synthetase 2 (mitochondrial)): Mars2<tm1.1(KOMP)Vlcg>/Mars2<tm1.1(KOMP)Vlcg>
- Mesd (mesoderm development LRP chaperone): Mesd<tm1Bch>/Mesd<tm1Bch> PMID:21337463
- Mob4 (MOB family member 4, phocein): Mob4<em1(IMPC)J>/Mob4<em1(IMPC)J>
- Mrpl22 (mitochondrial ribosomal protein L22): Mrpl22<tm1b(KOMP)Mbp>/Mrpl22<tm1b(KOMP)Mbp> PMID:32376682
- Mrpl3 (mitochondrial ribosomal protein L3): Mrpl3<em1(IMPC)J>/Mrpl3<em1(IMPC)J> PMID:32376682
- Mrpl44 (mitochondrial ribosomal protein L44): Mrpl44<em1(IMPC)J>/Mrpl44<em1(IMPC)J> PMID:32376682
- Mrps18c (mitochondrial ribosomal protein S18C): Mrps18c<tm1.1(KOMP)Vlcg>/Mrps18c<tm1.1(KOMP)Vlcg> PMID:32376682
- Mrps22 (mitochondrial ribosomal protein S22): Mrps22<tm1.1(KOMP)Vlcg>/Mrps22<tm1.1(KOMP)Vlcg> PMID:32376682
- Mrps25 (mitochondrial ribosomal protein S25): Mrps25<tm1.1(KOMP)Vlcg>/Mrps25<tm1.1(KOMP)Vlcg>
- Mtpap (mitochondrial poly(A) polymerase): Mtpap<tm1.1(KOMP)Vlcg>/Mtpap<tm1.1(KOMP)Vlcg>
- Mtx2 (metaxin 2): Mtx2<em1(IMPC)J>/Mtx2<em1(IMPC)J>
- Myl1 (myosin, light polypeptide 1): Myl1<tm1Nros>/Myl1<tm1Nros> PMID:11884037
- Nars2 (asparaginyl-tRNA synthetase 2 (mitochondrial)(putative)): Nars2<em1(IMPC)J>/Nars2<em1(IMPC)J>
- Ndufa11 (NADH:ubiquinone oxidoreductase subunit A11): Ndufa11<em1(IMPC)Bay>/Ndufa11<em1(IMPC)Bay>
- Ndufa9 (NADH:ubiquinone oxidoreductase subunit A9): Ndufa9<em1(IMPC)J>/Ndufa9<em1(IMPC)J>
- Ndufs8 (NADH:ubiquinone oxidoreductase core subunit S8): Ndufs8<em1(IMPC)J>/Ndufs8<em1(IMPC)J>
- Nfe2l1 (nuclear factor, erythroid derived 2,-like 1): Nfe2l1<tm1Tow>/Nfe2l1<tm1Tow> PMID:9087432
- Nodal (nodal growth differentiation factor): Nodal<TgR(MPSVNeo)413.dRob>/Nodal<TgR(MPSVNeo)413.dRob> PMID:7924997
- Nup54 (nucleoporin 54): Nup54<em1(IMPC)Bay>/Nup54<em1(IMPC)Bay>
- Pik3c3 (phosphatidylinositol 3-kinase catalytic subunit type 3): Pik3c3<tm1.1Fawa>/Pik3c3<tm1.1Fawa> PMID:21283715
- Pkm (pyruvate kinase, muscle): Pkm<em1(IMPC)Bay>/Pkm<em1(IMPC)Bay>
- Pknox1 (Pbx/knotted 1 homeobox): Pknox1<tm1Fbla>/Pknox1<tm1Fbla> PMID:20826531
- Pnn (pinin): Pnn<tm1Sps>/Pnn<tm1.2Sps> PMID:17654715
- Prickle1 (prickle planar cell polarity protein 1): Prickle1<tm1Nue>/Prickle1<tm1Nue> PMID:19706528
- Rab10 (RAB10, member RAS oncogene family): Rab10<tm1Tax>/Rab10<tm1Tax> PMID:25860786
- Rab11a (RAB11A, member RAS oncogene family): Rab11a<tm1b(KOMP)Wtsi>/Rab11a<tm1b(KOMP)Wtsi>
- Ramac (RNA guanine-7 methyltransferase activating subunit): Ramac<em1(IMPC)J>/Ramac<em1(IMPC)J>
- Rps27 (ribosomal protein S27): Rps27<em1(IMPC)Bay>/Rps27<em1(IMPC)Bay>
- Sdhaf2 (succinate dehydrogenase complex assembly factor 2): Sdhaf2<em1(IMPC)J>/Sdhaf2<em1(IMPC)J>
- Sepsecs (Sep (O-phosphoserine) tRNA:Sec (selenocysteine) tRNA synthase): Sepsecs<em1(IMPC)Tcp>/Sepsecs<em1(IMPC)Tcp>
- Ska2 (spindle and kinetochore associated complex subunit 2): Ska2<tm1b(KOMP)Wtsi>/Ska2<tm1b(KOMP)Wtsi>
- Smad2 (SMAD family member 2): Smad2<tm1Cxd>/Smad2<tm1Cxd> PMID:9689088; Smad2<tm1Enl>/Smad2<tm1Enl> PMID:9655392; Smad2<tm1Rob>/Smad2<tm1Rob> PMID:9529255
- Smad4 (SMAD family member 4): Smad4<tm1Cxd>/Smad4<tm1Cxd> PMID:9520423; Smad4<tm1Mak>/Smad4<tm1Mak> PMID:9420335
- Snrnp40 (small nuclear ribonucleoprotein 40 (U5)): Snrnp40<em1(IMPC)Bay>/Snrnp40<em1(IMPC)Bay>
- Sptssa (serine palmitoyltransferase, small subunit A): Sptssa<tm1b(KOMP)Wtsi>/Sptssa<tm1b(KOMP)Wtsi>
- Srf (serum response factor): Srf<tm1Nor>/Srf<tm1Nor> PMID:9799237
- Taf13 (TATA-box binding protein associated factor 13): Taf13<em1(IMPC)J>/Taf13<em1(IMPC)J> PMID:38593904
- Tfap2c (transcription factor AP-2, gamma): Tfap2c<tm1Will>/Tfap2c<tm1Will> PMID:12015300
- Timm22 (translocase of inner mitochondrial membrane 22): Timm22<tm1b(KOMP)Wtsi>/Timm22<tm1b(KOMP)Wtsi>
- Tomm70a (translocase of outer mitochondrial membrane 70A): Tomm70a<em1(IMPC)J>/Tomm70a<em1(IMPC)J>
- Tpk1 (thiamine pyrophosphokinase): Tpk1<em1(IMPC)J>/Tpk1<em1(IMPC)J>
- Trim33 (tripartite motif-containing 33): Trim33<tm1.2Los>/Trim33<tm1.2Los> PMID:20573697
- Trim59 (tripartite motif-containing 59): Trim59<tm1Ryag>/Trim59<tm1Ryag> PMID:29467473
- Tsg101 (tumor susceptibility gene 101): Tsg101<tm1Mak>/Tsg101<tm1Mak> PMID:11172041
- Txnrd1 (thioredoxin reductase 1): Txnrd1<tm1.1Ees>/Txnrd1<tm1.1Ees> PMID:17697936
- Ubiad1 (UbiA prenyltransferase domain containing 1): Ubiad1<tm1.1Thka>/Ubiad1<tm1.1Thka> PMID:25127365
- Uqcr10 (ubiquinol-cytochrome c reductase, complex III subunit X): Uqcr10<em1(IMPC)Bay>/Uqcr10<em1(IMPC)Bay>
- Usp39 (ubiquitin specific peptidase 39): Usp39<em1Imat>/Usp39<em1Imat> PMID:35440748
- Washc4 (WASH complex subunit 4): Washc4<em1(IMPC)J>/Washc4<em1(IMPC)J>
- Wdr25 (WD repeat domain 25): Wdr25<em1(IMPC)J>/Wdr25<em1(IMPC)J>
- Wls (wntless WNT ligand secretion mediator): Wls<Gt(RRJ545)Byg>/Wls<Gt(RRJ545)Byg> PMID:19841259; Wls<tm1.2Whsu>/Wls<tm1.2Whsu> PMID:21246653
- Wnt3 (WNT family member 3): Wnt3<tm1Brd>/Wnt3<tm1Brd> PMID:10431240
- Ylpm1 (YLP motif containing 1): Ylpm1<tm1b(KOMP)Wtsi>/Ylpm1<tm1b(KOMP)Wtsi>
